# MAF (MAF bZIP transcription factor)

Organism: Homo sapiens
Source: ChEA3 tissue library, cervix
Content: genes co-expressed with the factor in samples of this tissue

Co-expressed genes (300):
ISLR, ADAM33, SERPINF1, FMOD, CPXM1, C1R, MFGE8, COL6A2, THBS2, LAYN, SERPING1, AEBP1, RNF144A, COL6A3, NIPAL2, EMILIN1, MXRA8, COL6A1, COL14A1, RP11-578F21.10, COL1A2, NDN, SLC40A1, KDR, SLC2A10,
ANPEP, PDZRN3, CD248, MAPK10, RASL12, METTL24, C1QTNF5, OLFML3, PLPP4, SLC7A8, WT1, DCN, ANGPTL2, ABCA6, PCDHB5, LRFN5, MAN1A1, WNT2, PDGFRA, CEMIP, PDGFRB, VCAN, CYP7B1, SYNDIG1, WIPI1,
VCAM1, SNAP91, C1S, WBP1L, MLPH, SELENOP, SPON2, SNX9, NFASC, PRRX1, MAP1A, COL1A1, ZEB1, CYBRD1, HEPH, GPC6, PCDHA6, COL24A1, HSPB6, XPNPEP2, MAGEH1, PCDHGA3, GPNMB, FAM162B, TCF4,
STON1, AMOT, PDPN, SALL1, RSPO1, CYS1, RBM24, KIAA1755, FGF7, BGN, MDK, PCDHGB2, FAM20A, FRZB, MMP2, CTSO, ITM2B, PCDHGB4, ACSS3, VAT1L, ESR1, PCDHGB7, FOXO1, HFM1, PCDHA7,
HYDIN2, CXCL12, SFRP1, PCDHB3, XG, PTGDR, ZNF454, MAGEL2, HOXD12, PCDHGA4, SPHKAP, EFEMP2, SULF1, PCDHA3, HOXD13, ANKRD35, ARHGAP31, C14orf132, PNMA8B, TSPAN9, TMOD1, THY1, EMILIN2, RET, NLGN1,
NRP2, TMEM132D, LUM, PAMR1, CNTN4, KCND2, GPRASP1, KANK2, MAP6, TSHZ3, BRINP1, TMEM204, CTSK, POMC, LOC100421166, ZNF502, CNRIP1, TCEAL7, DCAF12L2, GSN, PCDHGA12, FAP, LRCH2, RP11-798K23.5, TBC1D3E,
MICU3, LRRN4CL, TENM4, LOXL1, OLFML2B, GNA14, TPST1, ABCA9, CDO1, SMPDL3A, GAS7, TCEAL2, TEK, PKIG, COL8A2, HPSE2, DCHS1, LL0XNC01-240C2.1, EPHB6, AKAP19, CDH11, NFATC4, PTGER2, RP11-703I16.3, DOK5,
CNTNAP3P1, PWWP3B, FNDC4, MTCL3, PCDHA8, CTSB, S1PR1, GSC, PCDHGA11, BEX4, TMEM150C, H2BW2, CLIP2, PLAAT5, PCDHGA2, PLXDC2, SGCD, SGIP1, ZCCHC24, BCL2L10, MEGF10, RGL1, GNG8, TMEM200A, GPR137B,
IRS1, TMEM35A, S1PR3, RBMXP4, TMEM252, TRIB2, MGP, CORO2B, MICAL1, CCDC178, DPP4, PTGFR, NR2F2, SYT11, MAGED4B, ACE, LTBP2, MAGED4, SCN5A, SERINC1, SNCAIP, GPRASP2, GRIA3, PBXIP1, ST8SIA2,
TSPYL5, MASP1, KCNK2, PAM, SCPEP1, RAB9B, TNFSF12, FAM131B, TIMP2, TP53INP1, TRHDE, CLIP3, AFF2, LRRN1, LCNL1, DIP2C, ATP5PBP5, NYNRIN, RFX8, ADAMTS7, CTHRC1, CAPN6, NEFM, AC026369.1, CDH13,
APBB1, BOC, ECM1, EDA2R, PURG, SOBP, MMP16, APPL2, ZNF516, RXFP1, ZIM2, GTF2IP4, PTN, ZNF135, ZDHHC1, TMEM215, LPAR1, FAT3, ARMCX1, C1QTNF7, PLTP, UBL3, RP5-981L23.2, ALDH1A2, ABCA8,
MMP14, C8orf48, RND3, MDFIC, ZMAT4, MYO1D, USP9YP21, ZNF532, EPS8, UBE2D3P3, VIM, SCUBE2, EBF3, NBL1, DACT1, MYZAP, LRRC66, TAGLN, AXIN2, IL17RD, RASSF3, CADPS2, DIXDC1, TMSB15A, SERP2
